Organism: Homo sapiens
Source: miEAA, miRWalk Organs mature

microRNAs (2):
hsa-miR-219a-5p hsa-miR-30a-5p

microRNA set: Prefrontal Cortex
